Organism: Homo sapiens
Source: Harmonizome dataset PFOCR Pathway Figure Associations 2023
Set type: pathway

Genes (14):
- BCL2 (BCL2 apoptosis regulator)
- BAX (BCL2 associated X, apoptosis regulator)
- TP53 (tumor protein p53)
- ATM (ATM serine/threonine kinase)
- CASP9 (caspase 9)
- CYCS (cytochrome c, somatic)
- CASP7 (caspase 7)
- AKT1 (AKT serine/threonine kinase 1)
- BID (BH3 interacting domain death agonist)
- CASP6 (caspase 6)
- CASP3 (caspase 3)
- APAF1 (apoptotic peptidase activating factor 1)
- BCL2L1 (BCL2 like 1)
- BAD (BCL2 associated agonist of cell death)

Gene set: PMC3245021__F3
Reformatted modeling of the BioCarta 'apoptotic signaling in response to DNA damage' pathway (Pathway Figure Optical Character Recognition, )
Study: PMC3245021
Link: https://pfocr.wikipathways.org/figures/PMC3245021__F3.html
